Set: regulation of amyloid precursor protein biosynthetic process
Species: Homo sapiens
Database: Harmonizome dataset GO Biological Process Annotations
Description: Any process that modulates the frequency, rate or extent of the chemical reactions and pathways resulting in the formation of amyloid precursor protein (APP), the precursor of beta-amyloid. (Gene Ontology, GO_0042984)
Link: http://amigo.geneontology.org/amigo/term/GO:0042984
Set type: biological process
Association: gene-biological process associations from curated gene annotations
Measurement: association by literature curation

Genes (7):
- AATF (apoptosis antagonizing transcription factor)
- ABCA7 (ATP binding cassette subfamily A member 7)
- SOAT1 (sterol O-acyltransferase 1)
- NECAB3 (N-terminal EF-hand calcium binding protein 3)
- ITM2B (integral membrane protein 2B)
- PAWR (pro-apoptotic WT1 regulator)
- BACE2 (beta-secretase 2)
